# oral cavity cancer

Organism: Homo sapiens
Source: Harmonizome dataset DISEASES Text-mining Gene-Disease Association Evidence Scores
Set type: disease
Association: gene-disease associations from automated text-mining of biomedical literature
Measurement: association by text-mining

A gastrointestinal system cancer that is located_in the oral cavity. (Human Disease Ontology, DOID_8618)

Genes (699):
FAM168A, TMEM54, CD6, PYM1, EPGN, SHOX2, TP53, SMCP, SLC10A2, PLGRKT, BARX1, MMP8, KRT14, SERPINB3, MAU2, NANS, MFSD1, PLAG1, ZNF444, ERBB2, PCNA, DNAJC14, NOTCH1, CAP2, KCNIP4,
CDKN2A, FGF10, MAML2, CA9, TBX22, KRT4, KIF2A, EGFR, PSPC1, BMP2, ENDOG, SH3GL3, SMUG1, CCND1, CAP1, CD44, MMP9, SPRY2, FGF16, ALDH3A1, CRTC1, VEGFC, MYCBP, TAX1BP1, HPSE,
CENPH, MED19, LDLRAD4, GLYATL1, NACA, ANKRD11, MSX1, NUP62, NPRL2, SPRR1B, SHH, SCN10A, MKI67, ST7, MMP2, SOSTDC1, MET, GP5, SLC17A8, GPLD1, KRT2, DENR, SPRR3, KIF2C, JAG2,
BLOC1S4, RRAD, CD34, KRT16, MEGF6, FANCL, ZBTB20, PRDX6, DNASE2, PTEN, KRT7, PTGS2, WIF1, ANGPTL4, SLC2A6, SEMA7A, KRT5, CA5A, FGF6, SLC25A3, MLANA, GSTM1, PLIN1, CKS2, MMP1,
PSMB10, TGM4, BIRC5, SPRY4, PTHLH, STAG2, ONECUT3, PDPN, AKT1, NCOA1, PDZD11, DLL3, PTCH1, ARHGEF7, CALCA, IVL, CASP3, DDIT3, MIB1, CA1, SCYL1, CYP1A1, PRTN3, HRAS, BAX,
DCTD, CTNNBIP1, BMP5, MEOX2, LGALS7B, FGF20, GON4L, FLNA, LGALS3, CDH1, CASP14, S100A9, RAB1A, NT5E, MCM5, RUNX2, CDSN, AARS1, MYL3, CIP2A, EPHA7, HLA-DMA, CA14, NPR3, GDF15,
NOTCH4, ETV5, FLOT1, EWSR1, KRT13, HLA-DQB1, DDX21, HBA2, MMP7, COL5A1, RBBP4, BST2, CA13, MCL1, SLC7A5, DOCK8, TNKS, PXN, RGN, GMNN, KRT3, SIGLEC10, VEGFA, SLC17A6, FGF7,
LTA4H, MIA, BLOC1S6, JAG1, TBX1, SZRD1, RIPK4, S100A8, SLC16A3, F8, STAT3, KLK8, NAA10, SLC2A1, TNS1, PAX9, TNFRSF6B, POU5F1B, KRT83, HBA1, SPRY1, CD37, FGF9, TNFRSF25, CA6,
NDUFS2, ROBO1, GFER, KIT, ASPH, MYL2, MYB, HMGA2, NFIB, ACCS, PIP, SGTA, CYLD, MYCL, ISL1, NR4A1, POU5F1, GLIPR1L1, KRT20, SUMF2, MEA1, LIMA1, ID1, RAB3IP, LYZ,
CRTC3, AMY1B, AMY1C, AMY1A, ALPI, CPSF4, KITLG, ALKBH3, SERPINB6, ENO2, DNMT1, ALKBH2, BECN1, BPIFA1, KRT8, ATR, FUT2, LALBA, CAPN1, FN1, MUC1, NKX2-1, AGR3, FBXW9, NFXL1,
ZNF473, TDRD12, E2F1, CRIP1, TG, APEH, PDLIM5, ITGA2, MSH2, LIMK1, MUC4, PBX1, DENND2B, MOCS2, PLIN2, SLC25A31, RNH1, SSH1, IVD, LATS1, CDH12, MLH1, PA2G4, KLHL21, PMFBP1,
MRM2, CSRP1, NKX2-4, JTB, SDCBP, LBX2, MDM2, SPARC, ST20, KLK14, SLIT3, NUDT3, NUTM1, NR3C2, AIG1, SAT1, BCL2, FAR1, PGR, FLOT2, SLC35D3, RESP18, IL2, MED12, PARVG,
MUC6, CTSH, IARS1, MMP13, TDG, LMCD1, PHKG1, TXNL4A, PNLIPRP1, HPD, XYLT1, RUNX3, MECR, STOM, BMI1, LIMK2, ANKK1, F2, EPHX3, RNPS1, ROPN1, BZW1, TGFB1I1, SYMPK, SNX2,
XRN2, CD2BP2, ETV6, ALKBH1, RLIM, INSRR, PER3, CHRNA4, CREB3, C1QBP, CST11, C8A, SOX4, AR, FGFR1, DES, NES, RNF34, ABCG2, NTRK3, TRIM2, CCN1, DYNLT3, ILK, F2RL1,
FNDC1, EVX1, POU3F3, CSRP2, WASF2, ESR1, TWIST2, GLDC, DEFB105B, SAMD4B, DIABLO, CLIC6, KLK10, ENDOU, MAPK6, LHX3, SOBP, SYP, POLI, MUC19, CPSF1, NADK, MBD4, MUC5B, SH2D1A,
NME3, ALX3, MUC12, NUMA1, SET, PLAGL1, SELENOI, RASAL1, GPM6B, APOBEC3A, GBX2, ADAMTS2, SELENOK, NME1-NME2, GFAP, ERBB3, ADA2, LPXN, AACS, PDLIM3, EN1, UAP1, PDLIM2, COCH, MT1H,
C19orf48P, DEAF1, PER2, GSTM5, KRT15, IRX6, DMTN, EFNA1, LSS, CNTN6, PTN, LVRN, SELENOO, COPB1, SNHG12, CSNK1E, FAM120A, STOML2, BSG, PRKCI, NME2, PER1, CTSC, ADAM9, BEX1,
BEX2, DEFB4A, USP22, SCNN1A, NOTCH2, PRICKLE1, ME1, NOTCH2NLA, SELENOM, DOCK4, TUBE1, MIF, PMF1, ROCK2, TBX4, DEFB104B, DAPK1, SCIN, MMP24, TP53AIP1, DOCK1, EREG, NR4A2, PDGFRA, BRD4,
LHX2, KLK15, AKT3, CREB3L4, NECTIN1, ZNF224, MGP, IRX3, POMGNT1, SOX2, RASSF1, DNPH1, THBS1, FOXL1, MYH11, HGS, MAPRE2, PIK3CA, ID2, SH3BP5, CRTC2, PCGF2, MCAM, TFAP2C, KDR,
NFKB1, MUC13, DNMT3A, PREP, UCK1, SH3TC2, PVALB, NID1, GPC5, CCR1, REG4, FMR1, TNC, PAX8, COPA, CA12, ASIC2, CA7, NR2F1, CTSL, CA5B, CTTN, MMP15, EIF3A, BMP4,
SLC17A7, CXCL14, ACACB, SLC1A5, SHOX, S1PR5, SOD3, PROM1, DDX47, NTHL1, FLG, COL9A3, SPEN, GYPA, ARID5B, PITX1, EPOR, SP1, PKN1, SLC7A11, ZEB2, WNT1, LIM2, DKK2, XAGE1B,
ROS1, IGFBP5, PORCN, UCK2, MMP28, LY96, CXCL12, NGF, PIR, PAK4, SDC2, FHIT, RCC1, RBM15, CD27, TMPRSS4, RPTOR, TPM1, NOTCH3, MTDH, BDP1, RUNX1T1, KLK7, POLB, TRAF2,
LTF, BMPR1A, SP7, FRMD6, IL17C, NPS, DNMT3B, RAD17, KRT10, GADD45A, WNT3A, DNMT3L, MMD, PAK1, FUS, AQP1, GALR1, NPPC, SYN3, IGFBP3, AQP5, AQP3, BAG1, FXYD5, CA3,
TBP, SOCS5, KARS1, LMX1A, MCM2, SAMD11, LORICRIN, EPHA2, SOX10, GUK1, CA8, HBB, PRDX1, PHYH, AREG, CALCR, CTNNB1, HES4, DAD1, TAC1, SLURP1, CD1C, PDCD4, TJP1, ALX4,
SEMA3A, TRIM47, NRP2, LGALS13, PARVA, IHH, POU1F1, MMP14, FGF8, PRSS21, CPEB1, CTAG2, AKT2, B3GAT1, FGFR4, ZEB1, FZD7, SEMA3F, GLI3, MYC, EN2, PRPH2, IL32, ITGB8, SFN,
ENO3, SRY, ARHGEF1, ABCC1, MUC7, NR2F2, RAP1A, RHOA, DCXR, EIF2AK3, FSCN1, MUC2, BCAN, SKP1, MTOR, FST, MIRLET7B, ITGB6, FLI1, THEM5, ASXL1, LPIN1, GLI2, CHGA, TERT,
SPG7, NME4, SUFU, ITGB7, PPIA, TNNT1, KLKB1, STX2, ENG, NRP1, ABO, FHL1, XIAP, PRF1, TPH1, EXT1, STX1A, GP6, SNAI2, MSN, SFRP1, HSH2D, MCM7, CYS1, SDF4,
SKP2, HSD11B2, ACTA1, ABCG1, APOBEC3G, FOXE1, FAT1, DAB2, PRDM2, AZGP1, IQGAP1, SALL2, CDC25C, MAGEA4, FHL2, MC2R, DCD, MAML1, LOXL2, EDNRA, DNAH8, TFEB, SIX5, ATF4
